Transcription factor: ZNF254 (zinc finger protein 254)
Species: Homo sapiens
Database: ChEA3 tissue library, ovary
Content: genes co-expressed with the factor in samples of this tissue

Co-expressed genes (300):
ZNF681, ZNF91, ZNF148, ZNF680, ZNF737, ZNF708, KANSL1L, ZNF107, ZNF626, RO60, PHIP, ZNF800, TIA1, ZNF322, ZNF33A, PCMTD1, ZBTB41, KLHL24, ZNF730, ZNF292, PTBP2, ZNF518A, RSBN1, ZNF451, DCUN1D1,
ZNF43, ZNF525, ZNF93, ZNF678, ZBTB44, ZNF493, ATF7IP, AFTPH, RIF1, SUCO, AKAP9, BIRC6, SCAF11, N4BP2, RICTOR, NHLRC2, ALG10B, ZNF138, ZNF98, PPP1R9A, ZNF709, RP11-255H23.2, ZNF253, ZMYM2, SUGT1,
PLCG2, IFT70B, SCAI, CARF, FRS2, ARHGAP5, PPP4R3B, ZNF100, ZNF257, ZNF117, MORC3, BMPR2, MAP3K1, EXOC4, SFT2D2, DNAJC10, APPL1, VPS50, BNIP3P40, HBP1, SPAST, N4BP2L2, ZNF627, ZNF644, SP3,
ZNF808, DPY19L4, ZNF770, PHC3, ZNF564, TMEM106B, MKLN1, SACK1A, EPC1, ZNF440, TBL1XR1, CREBRF, BRWD1, FGD4, TTC21B, PCMTD2, ZNF208, NRSN1, FZD3, ADD3, PATJ, NEK11, THADA, REST, SKIL,
ZNF84, ATF7IP2, CAND1, ZNF252P, CREB1, GLRX5, ATM, KCTD12, DIPK2A, ZNF124, FNIP1, ZBTB10, FNBP1L, SLC30A6, PRKCI, FEM1B, PCNP, BNIP3P8, ZNF506, AHR, ASH1L, KDM6A, INO80D, SH3YL1, EDEM3,
ZNF441, PUM2, ENPP4, PIK3CA, DDX6, ZMYM4, MAN1A2, SENP7, KRIT1, THUMPD1, HIPK3, ARL5A, ZNF844, ARID2, PPM1A, RIMBP3C, MOB1A, LIN7C, PLXDC2, PPEF2, CEPT1, KCND2, DENND1B, SNX13, MRPL42,
STEAP2, SWT1, KLHL9, PBX1, BMPR1B, FBXL4, HNRNPLL, GTF2I, PIAS2, ZNF354B, ADNP, ZNF140, STK38L, ZNF700, MFN1, ERBB4, ZNF559, CTNNB1, ZNF99, MAGT1, MBOAT1, PNRC1, UBR2, IRF2BP2, TM9SF2,
BAZ2B, VPS13C, ATL2, LPP, XIAP, ZNF623, ZNF561, PBRM1, SAMTOR, RAB11FIP2, ZNF649, ZBTB37, NAALADL2, GDAP2, ANGEL2, FBXL3, PPIP5K2, ZNF136, KIDINS220, LMBRD2, ZNF250, PREPL, NUP133, PAPOLG, ZNF268,
PEX13, SMAD2, PMS1, MIA3, CLN5, OMA1, VPS8, VCPIP1, ZNF121, VPS54, PEX1, OXR1, ELF2, PPP1CB, CCNT2, ZNF543, MSR1, KDM7A, TMEM260, RLIM, BMPR1A, PLLP, THNSL1, XPO1, MGA,
COP1, GABPA, SLC35A3, MAP9, TCP11L2, ZNF763, ZFX, AVL9, MGAT4A, TIGD1, RBM12B, STAM2, CTD-2245F17.3, ZNF846, NDUFS1, B3GNT2, RC3H1, FRK, SESN3, PPP4R2, EPM2AIP1, TRIM38, MYO9A, CEP70, MARCHF1,
GOLM2, SPG11, UBN2, VN1R85P, RBBP4, SF3B1, NECTIN3, SERP1, ZNF528, ZNF813, ZDHHC21, SLC35A5, FHIP2A, MON2, ZNF280D, FSIP2, DENND4C, SHOC2, RALGAPA1, RGS9, ZNF562, ZNF548, ZMYM6, DCAF10, PLEKHA3,
RP11-705C15.2, STAG2, FAM204A, ANKIB1, CEP68, SETX, PTPN4, LSM8, ZNF614, PDCD4, DMXL1, AP000769.1, ZNF721, EXOC1, TRIP11, LMBR1, KMT2C, EIF2AK2, ZDHHC20, YIPF4, RP11-255H23.5, CCSAP, ZNF443, ZNF224, KIAA1143
